Organism: Rattus norvegicus
Source: Gene Ontology annotations
Aspect: biological process
Evidence codes: IBA biological aspect of ancestor; IDA direct assay; IEA electronic annotation; ISO sequence orthology; ISS sequence or structural similarity

Genes annotated directly (10):
- Aqp1 (aquaporin 1): involved in, ISS; ISO
- Slc12a2 (solute carrier family 12 member 2): involved in, IEA; ISO
- Hcn2 (hyperpolarization activated cyclic nucleotide gated potassium and sodium channel 2): involved in, IDA PMID:21796099
- Rhcg (Rh family, C glycoprotein): involved in, IDA PMID:16434569; IEA; ISS; IBA; 1 more
- Rhbg (Rh family B glycoprotein): involved in, IEA; ISS; IBA; ISO
- Slc12a5 (solute carrier family 12 member 5): involved in, IDA PMID:15175220; IDA PMID:16420452
- Rhd (Rh blood group, D antigen): acts upstream of or within, ISO | involved in, IEA; IBA
- Aqp8 (aquaporin 8): involved in, IDA PMID:15988592; ISO
- Aqp6 (aquaporin 6): involved in, IEA
- Rhag (Rh-associated glycoprotein): acts upstream of or within, ISO | involved in, IEA; ISS; IBA; ISO

GO term: ammonium transmembrane transport
The process in which ammonium is transported across a membrane. Ammonium is the cation NH4+.
Identifier: GO:0072488
Synonyms: ammonium membrane transport
Parent terms: is a transmembrane transport; is a nitrogen compound transport
Child terms with annotated genes: ammonium import across plasma membrane (1)
